# cytoplasm (part 2 of 2)

Organism: Bos taurus
Source: Gene Ontology annotations
Aspect: cellular component
Further genes annotated only to more specific terms: 4351
Evidence codes: EXP inferred from experiment; IBA biological aspect of ancestor; IDA direct assay; IEA electronic annotation; IMP mutant phenotype; ISA sequence alignment; ISS sequence or structural similarity

The contents of a cell excluding the plasma membrane and nucleus, but including other subcellular structures.

Genes annotated directly: located in, IEA, continued:
OXT, P35478, PA2G4, PABPC4, PABPC5, PACSIN3, PADI1, PADI2, PADI6, PAFAH1B1, PALM, PAN2, PAN3, PANK1, PANK2, PANK3, PANK4, PANX2, PAPOLA, PAPSS1, PARD6A, PARD6B, PARP12, PARP4, PARPBP,
PARS2, PATL1, PATL2, PBX1, PBX2, PCBP2, PCBP3, PCK1, PCM1, PCNT, PCSK7, PCTPB, PCTPC, PDCD2, PDCD2L, PDCD6, PDCD6IP, PDGFRB, PDLIM2, PDLIM5, PDLIM7, PDPK1, PDRG1, PDZD2, PDZRN3,
PEBP1, PECAM1, PECR, PEF1, PEG3, PELP1, PEX5, PEX5L, PFAS, PFKL, PFKM, PFKP, PGAM1, PGK2, PGLS, PGM1, PGPEP1, PGR, PHACTR1, PHACTR4, PHAX, PHF14, PHF23, PHKA1, PHKA2,
PHLDA1, PHLDA2, PHLDA3, PHPT1, PIAS3, PIAS4, PICK1, PIDD1, PIGT, PIK3AP1, PIK3CG, PIK3R1, PIK3R4, PIK3R5, PIN4, PIP4K2A, PIP4K2B, PIP5K1A, PIP5K1B, PIP5K1C, PIP5KL1, PITHD1, PITPNC1, PIWIL1, PIWIL2,
PIWIL3, PIWIL4, PKD1, PKHD1, PKM, PKNOX1, PKNOX2, PLA2G4D, PLA2G4F, PLA2G6, PLAA, PLAAT1, PLCB2, PLCD3, PLCD4, PLCG2, PLCH1, PLCH2, PLCL1, PLCL2, PLD1, PLD3, PLD4, PLEK, PLEKHA8,
PLEKHG5, PLEKHM2, PLEKHM3, PLEKHO1, PLIN2, PLIN3, PLIN4, PLXDC1, PMFBP1, PML, PMM1, PMM2, PMP2, PMVK, PNKD, PNPT1, PODN, POGZ, POLR1C, POLR3F, POMC, POR, POU4F1, POU4F2, POU4F3,
POU5F1, PPA1, PPA2, PPFIA1, PPFIA2, PPFIA3, PPFIA4, PPIH, PPM1E, PPM1G, PPP1R12A, PPP1R12B, PPP1R12C, PPP1R13B, PPP1R14A, PPP1R14B, PPP1R14C, PPP1R14D, PPP1R15A, PPP1R18, PPP1R3G, PPP1R9B, PPP2R2B, PPP2R5A, PPP3CB,
PPP4R3B, PPP4R4, PPP5C, PPT1, PPY, PRCD, PRDM1, PRDM11, PRKAA1, PRKAA2, PRKAB2, PRKAR1B, PRKAR2A, PRKAR2B, PRKCB, PRKCD, PRKCH, PRKCI, PRKCQ, PRKD1, PRKD2, PRKD3, PRKN, PRMT2, PRMT2IP,
PRMT3, PROX1, PROX2, PRSS33, PRSS36, PRSS42, PRTN3, PRUNE2, PSMA8, PSMB10, PSMB8, PSMB9, PSMC3, PSMC6, PSMD10, PSMF1, PSRC1, PSTPIP1, PTBP1, PTEN, PTGES3L, PTGFR, PTGR2, PTK6, PTPN1,
PTPN14, PTPN23, PTPN6, PTPN9, PTPRE, PTPRH, PTPRM, PTTG1, PXK, QTRT1, QTRT2, RAB10, RAB11B, RAB11FIP5, RAB12, RAB23, RAB24, RAB27A, RAB27B, RAB29, RAB2A, RAB31, RAB32, RAB38, RAB3GAP1,
RAB3GAP2, RAB5IF, RAB7A, RAB8B, RABEP1, RABGAP1, RABGGTB, RAC2, RAD23B, RAD51C, RALGPS1, RALGPS2, RAMP2, RANBP1, RANBP3, RANBP3L, RAP2C, RAPGEF4, RAPGEF6, RARG, RASGRP3, RAVER1, RAVER2, RB1, RBKS,
RBM19, RBM25, RBM27, RBM3, RBM33, RBM42, RBM45, RBM46, RBM47, RBP5, RBP7, RBX1, RC3H1, RCC1, RD3, RDH10, RDH8, RDM1, REL, RELA, RELB, RELN, RER1, RERG, RESTB,
RFWD3, RFXANK, RGS12, RGS17, RGS18, RGS2, RGS20, RGS22, RGS3, RHBDF1, RHBDF2, RHOH, RIC8B, RIMBP3B, RIN1, RIN2, RIN3, RIOK1, RIOK2, RIPK1, RIPK3, RIPOR1, RLBP1, RMND5B, RNASEH1,
RNF11, RNF111, RNF122, RNF125, RNF130, RNF14, RNF157, RNF166, RNF17, RNF185, RNF217, RNF31, RNF6, RO60, RP1L1, RP2, RPGR, RPH3AL, RPL22, RPL22L1, RPL34, RPS27A, RPS6KC1, RRAGB, RRAGD,
RRM2, RRP7, RTRAF, RUFY1, RUFY2, RUFY3, RUNX2, RUSC1, RUSC2, RWDD1, RWDD3, RYK, RYR1, S100A11, S100A13, S100A14, S100A16, SACK1A, SACK1C, SACK1E, SACK1G, SACK1H, SACS, SALL1, SALL4,
SAMD4A, SAMD4B, SAMD7, SAMSN1, SAP25, SARM1, SART3, SASH1, SASS6, SAV1, SBF1, SBK1, SCAI, SCAPER, SCARB1, SCEL, SCFD1, SCGN, SCN2A, SCRIB, SCRN1, SCYL1, SCYL3, SDCBP, SDCBP2,
SDE2, SDR9C7, SEC14L1, SEC22B, SEC23IP, SELENOS, SELENOW, SEPSECS, SEPTIN1, SEPTIN12, SEPTIN3, SEPTIN4, SEPTIN5, SEPTIN6, SEPTIN7, SERPINB10, SERPINB4, SERPINB5, SERPINB7, SERPINB9, SERPINH1, SERTAD1, SESN3, SET, SETD1A,
SETD3, SETDB1, SETX, SFT2D1, SFT2D2, SFT2D3, SFTPB, SFTPD, SGIP1, SGK3, SGSM1, SGSM2, SGTA, SH2B1, SH2B2, SH2D1A, SH2D4B, SH3BP1, SH3BP5, SH3BP5L, SH3GL2, SH3GL3, SH3GLB2, SH3KBP1, SH3PXD2A,
SHANK1, SHANK2, SHANK3, SHC1, SHPK, SHROOM4, SIN3B, SIRT1, SIRT2, SIX1, SIX4, SIX5, SKAP1, SKIC2, SKIC3, SKP2, SLA, SLC17A3, SLC23A2, SLC24A4, SLC25A47, SLC26A7, SLC27A1, SLC2A1, SLC30A1,
SLC30A2, SLC30A3, SLC30A5, SLC38A2, SLC4A1, SLC5A5, SLC67A1, SLC7A6OS, SLCO2A1, SLFN14, SMAD3, SMAD5, SMAD6, SMAD7, SMAD9, SMAP1, SMARCC1, SMCR8, SMG1, SMG5, SMG6, SMIM45, SMNDC1, SMO, SMPX,
SMURF2, SMYD1, SMYD3, SNAI1, SNF8, SNN, SNPH, SNTB2, SNUPN, SNX1, SNX10, SNX16, SNX19, SNX2, SNX30, SNX5, SNX7, SOCS7, SOD3, SOHLH2, SORBS1, SORBS2, SOX10, SOX7, SOX8,
SP7, SPA17, SPACA9, SPAG1, SPAG17, SPAG5, SPATA13, SPATA17, SPATC1L, SPATS2, SPECC1L, SPG11, SPG21, SPHK1, SPHK2, SPINK5, SPOUT1, SPR, SPRY1, SPSB1, SPSB2, SPSB4, SPTB, SPTBN1, SPTBN2,
SPTBN4, SPZ1, SRBD1, SRC, SRCIN1, SREBF1, SREBF2, SRF, SRI, SRMS, SRP14, SRP68, SRP72, SRP9, SRPK1, SRPK2, SSTR2, SSU72, SSUH2, ST6GALNAC6, STAB2, STAC3, STAM, STAM2, STARD10,
STARD13, STARD7, STARD9, STAT1, STAU1, STEAP3, STIL, STK11IP, STK24, STK26, STK31, STK38L, STK40, STON1, STON2, STOX1, STPG1, STPG4, STRADB, STRAP, STRBP, STRIP1, STRIP2, STRN, STX11,
STX16, STX17, STX3, STXBP4, STXBP5, STXBP6, SUBH2BV, SUGT1, SULT1C2, SUMO3, SVEP1, SYK, SYMPK, SYNCRIP, SYNE2, SYNPO, SYT8, TAF15, TAF7, TAF8, TAFA5, TAGLN, TALDO1, TAOK3, TAP1,
TARS2, TAX1BP3, TBC1D15, TBC1D17, TBC1D32, TBC1D4, TBC1D5, TBCA, TBCK, TBK1, TBPL1, TBX2, TBX20, TBX4, TBX5, TCF12, TCL1A, TDP1, TDRD1, TDRD3, TDRD5, TDRD7, TDRD9, TDRKH, TECPR1,
TEKT1, TEKT2, TEKT3, TEKT4, TEKT5, TEKTL1, TELO2, TENM4, TENT4B, TENT5C, TEP1, TERT, TESC, TESK1, TESMIN, TET3, TEX10, TEX14, TEX261, TFCP2L1, TFEB, TFIP11, TGM5, TGS1, THEMIS2,
THG1L, THOC1, THOC2, THOC5, THRSP, THSD1, TIA1, TIAL1, TIAM2, TICAM2, TINAGL1, TK1, TKTL2, TLE6, TLR3, TLR7, TLR9, TLX2, TM9SF2, TMC8, TMED1, TMED10, TMED2, TMED3, TMED4,
TMED5, TMED6, TMED7, TMED9, TMEM127, TMEM131L, TMEM196, TMEM250, TMEM50A, TMEM79, TNFAIP1, TNFAIP3, TNIK, TNIP1, TNIP3, TNK1, TNS2, TOE1, TOM1L1, TOMM34, TOP1, TOP2A, TOR1A, TOR1B, TOR3A,
TOR4A, TP53BP1, TP53BP2, TP53I13, TP53RK, TP63, TP73, TPBG, TPI1, TPMT, TPP2, TPR, TPRN, TRAF1, TRAF3, TRAF3IP2, TRAPPC4, TRAPPC9, TRIM15, TRIM16, TRIM24, TRIM25, TRIM27, TRIM29, TRIM3,
TRIM32, TRIM36, TRIM41, TRIM47, TRIM52, TRIM55, TRIM6, TRIM67, TRIO, TRIP4, TRIT1, TRMT44, TRNT1, TRPC6, TRPV3, TSC2, TSC22D3, TSC22D4, TSLIG3B, TSPAN1, TSPOAP1, TSR3, TSSK2, TTBK2, TTC17,
TTC29, TTC3, TTC7A, TTF2, TTK, TTLL10, TTPA, TUB, TUBB1, TUBGCP3, TUG1, TULP1, TULP2, TULP3, TULP4, TUNAR, TUT4, TUT7, TWF1, TWF2, TXK, TXLNB, TXN, TXNDC17, TXNDC5,
TXNDC8, TXNL1, TYK2, TYR, UACA, UBAC1, UBAP1, UBAP2L, UBASH3A, UBB, UBC, UBD, UBE2E3, UBE2K, UBE2O, UBE2Q1, UBE2Z, UBE4B, UBIAD1, UBL4B, UBQLN1, UBQLN2, UBQLN4, UBTD2, UBXN2A,
UFD1, UFSP2, UNC13A, UNC13B, UNC13C, UNC13D, UNC5CL, UNKL, UPF3A, UPF3B, UPP1, UPP2, URGCP, URM1, USH1C, USH1G, USO1, USP11, USP14, USP19, USP27X, USP3, USP31, USP32, USP36,
USP40, USP43, USP44, USP45, USP47, USP48, USP49, USP50, USP7, UTP11, UTP15, UTRN, VAMP8, VASH2, VAT1, VAV2, VAV3, VAX2, VCPIP1, VCPKMT, VGLL2, VHL, VIRMA, VMAC, VPS16,
VPS25, VPS29, VPS35, VPS36, VPS37B, VRK2, VSTM2L, VSX2, VTA1, VTI1A, VTI1B, WAPL, WAS, WBP2, WDFY2, WDFY3, WDR11, WDR20, WDR26, WDR37, WDR41, WDR47, WDR54, WDR55, WEE2,
WHRN, WNK1, WNK2, WNK3, WNK4, WNT1, WNT16, WNT2, WNT4, WSB1, WT1, WWC3, WWOX, WWP2, WWTR1, XAF1, XDH, XIAP, XPC, XPNPEP1, XPNPEP3, XPO4, XPO5, XPO6, XPO7,
XPOT, XRCC4, XRCC5, XRCC6, XRN1, YAE1, YAP1, YKT6, YTHDC2, YTHDF3, ZAP70, ZBED4, ZBTB42, ZBTB49, ZC3H11A, ZC3H15, ZC3HAV1, ZC4H2, ZCCHC2, ZFAS1, ZFHX3, ZFP36L1, ZFP36L2, ZFP42, ZFP62,
ZFP64, ZFPM2, ZFTRAF1, ZFYVE16, ZFYVE27, ZFYVE9, ZKSCAN7, ZKSCAN8, ZMYND8, ZNF274, ZNF35, ZNF354C, ZNF383, ZNF395, ZNF397, ZNF502, ZNF572, ZNF593, ZNF598, ZNF622, ZNF687, ZNF703, ZNFX1

Genes annotated directly: located in, IEA; ISS (180):
RIC8A, USP22, SMAD4, ALDH9A1, TRIM2, GPLD1, EMC2, TBCB, IL1A, ATXN10, FABP4, INTS9, QARS1, METTL13, SMAD2, URI1, PYCR3, DCPS, MLST8, RPS3A, PFDN2, HEXD, HINT3, PYCARD, TGM3,
SPAG8, SH3GLB1, SHMT2, KCNAB1, IRF5, TYRP1, TSC22D1, NCBP2, LOC281806, ZUP1, CDCA7, RAC1, TARS3, MTA3, TGFB1, DHX9, RPS11, CFAP299, ATG5, NAP1L4, RPL10, STEEP1, WDR77, NCS1, CCT6B,
SCP2, LSG1, KPNA1, KRT10, APEX1, PIP4K2C, NFE2L2, KRT14, NXF1, UXT, HIF1A, MSRB1, PARN, NUDT21, CCT4, ADRA1A, CDC37, NFATC1, NUDT16, PELO, ENO1, UBA52, PCID2, FBXL14, BABAM1,
RPL23A, PREP, DPYD, LYPLA1, CHI3L1, FUS, EIF2B4, NUDT12, CRABP2, RHEBL1, RBM14, KCNAB2, TFE3, SNX17, XRRA1, SMU1, PNPLA2, SRSF7, SOD1, DDX25, SHMT1, MTR, CDH5, EIF4E, HMGB3,
NMT1, SPEF1, JADE1, EIF2B3, RNF10, DDIT4, STING1, THEM4, COMMD1, HDAC8, MDM4, MTRR, BRCA1, RPS8, S100A4, BCL2, ADPRS, VCP, LANCL1, THOP1, DCP1B, TMIGD1, ARHGDIA, RBM22, PTOV1,
EIF2D, IRF1, HNRNPA1, KRT25, ZNF746, HARS1, KLHDC8B, NAA10, DDIT4L, EMC8, TTC4, THAP4, DSG1, SMN2, SLF1, LRRC23, YARS1, IDH1, CYFIP1, PPARG, ASPA, SH3GL1, VDR, SPATA18, RPL7,
RNF220, PRKCA, RPL14, OOEP, MRPS27, RPL5, ZFP36, CPSF6, TRIM56, CLIC5, SDS, SNX11, SRPX2, THUMPD3, TSPAN33, TONSL, MAEL, INTS11, RNF25, PDE2A, PPP2R3C, RUVBL2, PTGR1, GPX4, METTL2A,
HBS1L, AMOTL2, RBM8A, MVK, RPLP0

Genes annotated directly: is active in, IBA | located in, IEA; ISS (39):
- YWHAB (tyrosine 3-monooxygenase/tryptophan 5-monooxygenase activation protein beta)
- DICER1 (dicer 1, ribonuclease III)
- ATG4A (autophagy related 4A cysteine peptidase)
- HEXIM1 (HEXIM P-TEFb complex subunit 1)
- DNAAF2 (dynein axonemal assembly factor 2)
- BDH2 (3-hydroxybutyrate dehydrogenase 2)
- TRIM10 (tripartite motif containing 10)
- SERPINB6 (serpin peptidase inhibitor, clade B (ovalbumin), member 6)
- NCF1 (neutrophil cytosolic factor 1)
- NLRP9 (NLR family pyrin domain containing 9)
- ADRM1 (ADRM1 26S proteasome ubiquitin receptor)
- BRINP1 (BMP/retinoic acid inducible neural specific 1)
- AK1 (adenylate kinase 1)
- HSPB6 (heat shock protein family B (small) member 6)
- AK5 (adenylate kinase 5)
- NMI (N-myc and STAT interactor)
- DUSP18 (dual specificity phosphatase 18)
- RIPK2 (receptor interacting serine/threonine kinase 2)
- CCNA2 (cyclin A2)
- DNAJC21 (DnaJ heat shock protein family (Hsp40) member C21)
- DTD1 (D-aminoacyl-tRNA deacylase 1)
- CDH1 (cadherin 1)
- AANAT (aralkylamine N-acetyltransferase)
- VIPAS39 (VPS33B interacting protein, apical-basolateral polarity regulator, spe-39 homolog)
- STAT3 (signal transducer and activator of transcription 3)
- DRC9 (dynein regulatory complex subunit 9)
- CA2 (carbonic anhydrase 2)
- TRIM17 (tripartite motif containing 17)
- APIP (APAF1 interacting protein)
- AICDA (activation induced cytidine deaminase)
- STAT5B (signal transducer and activator of transcription 5B)
- TXNDC9 (thioredoxin domain containing 9)
- PKP1 (plakophilin 1)
- RNF144B (ring finger protein 144B)
- S100A9 (S100 calcium binding protein A9)
- PI4KA (phosphatidylinositol 4-kinase alpha)
- TARS1 (threonyl-tRNA synthetase 1)
- ALDH3A1 (aldehyde dehydrogenase 3 family member A1)
- CCND3 (cyclin D3)

Genes annotated directly: is active in, IBA (627):
HSPA2, TPRG1, ARHGAP9, NDUFA10, LOC101907769, AK4, PRKAG2, BEX3, ATP5IF1, LPAR1, NEDD9, E1BKE6, GCHFR, DHPS, CACTIN, ARL11, FGF19, AASS, CDK15, CAMK2D, CDC14B, HMBS, PDCL2, LRRC61, G3N313,
CMYA5, CDH3, CAPN5, SMPD5, GNB3, RNF148, S100A10, TRIM4, LRRC8E, AGBL3, KLHL29, FGF2, SPOP, TUBB6, KIF6, FIGNL2, A0A3Q1LKR4, GRK1, CCNI2, DDI1, FGF3, CYP2C87, KIF5A, ARF4, LOC112443216,
CSAD, DUSP13B, FRAT2, MYH8, ARF2, MYL11, PPCS, PARG, DCK, MYL12B, PPP1R16A, DUSP5, RNF13, PTPDC1, ACBD5, CHAC2, F1MFW0, SAE1, GNAL, TLN2, CCDC40, FGF18, PP2D1, CAPN6, CHKA,
PFN2, JMY, TRMT112, CYP2F1, MARK4, MAP3K11, HDDC2, HERC4, NEU2, ACOT12, LOC101905117, BTG4, A0A3Q1M9Q8, ANXA4, CFL1, STK33, CTPS2, MAK, IGF2BP1, CCRL2, SPATA2L, DNAJB6, MAP4K2, GSK3A, KLC4,
DNA2, ACAD10, TRIM72, NTMT2, MAPK11, PCF11, MROH8, DDHD2, CAST, PLA2G16, IVNS1ABP, PIH1D2, LOC101905830, UXS1, S1PR5, EIF2AK1, NEU4, A0A3Q1MR28, RNF150, PRPS1L1, CSRP2, STYXL2, MIOS, GPR3, MYG1,
TRIM44, HSPA1L, LOC112448833, MAP3K9, F1MFJ1, PPP4R2, ZAR1L, ZFAND1, PSAT1, PFDN6, FGF22, RGS11, GLUL, UBE2L6, WDR72, CAPN13, MAP3K21, PARVG, DZIP1L, TRIML1, DTYMK, CCNJ, IQANK1, NUDT1, AK7,
PCP4, TUBA3E, CCNF, DMAC2L, FOXRED1, GHDC, S100G, KLHL23, ARAP3, LOC613358, ARF3, GAK, CARTPT, FIGN, ACTBL2, NPPB, AKAP11, C21H15orf40, MC1R, UBE2D3, PFDN1, PSPH, BSPRY, DYNLRB1, CDC25C,
IRAK2, LOC520034, NAGA, AMN1, EPG5, GNAO1, UBR3, OCM, HNRNPM, PITPNM1, MPV17L, RECQL5, AKAP3, ANKIB1, CCIN, A0A3Q1MI16, CASP9, CCR5, TRIM58, KIF12, GAS2L1, A0A3Q1M4D4, MTHFSD, LOC786377, HSH2D,
AREL1, UBR1, CYP2J30, AGO1, BTBD9, CYB5R4, LOC101902787, ARHGEF5, PALD1, CLPB, MYL12A, SPATA33, CCNB3, BSDC1, LGALS12, NUCKS1, PFN3, ALKBH1, TSACC, CCNA1, PPP1R16B, DUSP2, F1MIR1, LIPT1, A0A3Q1M2L1,
LRCH4, ANXA8L1, F1N1C2, TBC1D2B, QDPR, POMP, CST3, GNA15, LMNTD1, DENND11, ARL5A, RMDN1, FCHO2, SCGB1A1, EVPL, GAMT, HERC2, FGF4, A0A3Q1NGZ9, CYP2B39, AKT1S1, PUS3, MYO5C, CDK17, NNAT,
MROH6, TRIM54, PGP, A0A3Q1MQJ9, LRGUK, MARCHF8, SULT1E1, MDH2, GAB1, PARVA, GNA14, TUBA8, LOC529196, OVCA2, FGF20, PIK3C3, BRINP3, LOC112445816, FGGY, KIF16B, LOC521656, HDC, PTGS1, MOB3A, G3MXN1,
UBR2, ALDH3B1, MAPK14, TRIM13, SKIL, EPPK1, TRMT9B, GADL1, ARHGEF17, ACTG1, GRAP, F1N4G9, CYP2C88, PPP1R1C, A0A3Q1M0L4, UCK1, HDAC4, KLHL21, SARDH, KIF1C, TUBA1D, FEZ2, FRZB, NAPEPLD, BMP2K,
AZIN2, OAZ1, SRSF6, TYW2, A0A3Q1LQQ1, PKIG, CCNP, ARPC2, VWA8, KIF7, CCDC88B, FGF7, ISOC1, TUBA1A, FNTA, SULT6B1, ARHGAP1, LRRC8B, PDXP, NME4, PRKAG3, A0A3Q1MFG6, HERC6, RPS6KA6, CAPN12,
MPV17, ESPL1, PCMT1, GNAT1, DCTN2, TBKBP1, ANXA10, TIMCC, LOC100298830, MPV17L2, TUBB4B, F1MXF0, SKP1, CARS2, GNAT2, EEF1G, FGF10, CCNE2, KLHL38, LIMS2, PIM2, ISCA1, BAG5, LOC132343974, RCAN3,
TUBAL3, MAP4K4, POLG2, LOC104971346, MAPKAPK2, FGF5, G3MWZ8, KLHL12, TPRG1L, RGS14, UTS2R, KIAA1217, CNR1, SFTPC, RASD1, FGD6, E1BJ64, TPD52L3, GLMN, ARF1, UBE2D2, PRPSAP1, STMND1, GPR12, SEC14L3,
TUBB2B, ACADM, MTIF2, CYP2B6, SYNJ2, RILP, G5E5K7, FSCN2, ARRDC4, FGF16, CALML4, MC5R, DDC, FGF17, NPM2, SIK2, APOBEC2, OSCP1, SEC14L4, RTP3, APOD, CYP2C23, MTMR6, TUBE1, MYL7,
FGF8, MAP4K3, GNB1, HSPA13, KIF15, ENTPD5, FBXO3, AK2, NTMT1, SEC14L6, KNTC1, MYH10, RNF19A, TBCEL, PRPS2, GRK7, SRARP, FTMT, KLHL17, LOC533308, S1PR1, ITPK1, NEU1, PRRC1, WDR7,
MOB3C, KLHL30, RPS6KB2, MAGI3, NEDD8, CFL2, PTPN4, GADD45G, MC3R, TYW3, KCTD2, MAPKAP1, KIF20A, GNB2, TPD52L2, FGF23, NOXO1, STMN3, KLC3, PHF24, CAT, DYNLT5, KBTBD12, MCF2L2, PXMP2,
ACMSD, MYH2, NELL2, ETNK1, KLHL11, E1B8U6, CDV3, CYP2E1, CMTR1, HDHD2, CCR3, MAPK13, LOC101905125, RGCC, DYNLRB2, HASPIN, NLRP8, PAIP2B, DNAJC6, ITPKB, MC4R, TUBG2, PDPR, ARHGEF7, CYP2D6,
SRRD, MYO18B, GUK1, GTPBP3, PITPNB, RGS9, RNF146A, LIN28A, RILPL1, HINT2, KLHL3, ARG2, NUMB, MC2R, HSPA14, LOC782966, ACBD4, OAZ2, TUBA4A, CYP2C281, SVIL, PDE6D, AGFG2, PFN1, MYL2,
ETNK2, ARRDC5, A0A3Q1LG69, TRAF4, AK3, SLBP, TUBA1B, HSD3B1, A0A3Q1MA64, EIF2AK3, ARL14, ADARB2, CYP2U1, ARHGEF6, PPP1R7, PI4KB, LOC786350, SPHKAP, DUSP4, MYO1F, PAK5, TUBA1C, CYP2W1, PFDN5, CSRP1,
MROH9, KLHL4, CYP2C282, A0A3Q1N4J6, FGF6, PRKAG1, DYNLT2, FBXO25, KLHL27, ANXA3, PCYT2, AGA, CHKB, CNR2, STMN1, CST8, DENR, TRIML2, HOOK3, ANXA7, CCNG1, LRRC28, DCUN1D5, IPMK, CMPK2,
CDC27, PRPS1, DSC1, CAMK2B, RNF146, LPAR2, DYNLT2B, MARCKSL1, ZC3H14, GATD1, E1BHJ0, LOC521746, LOC132345077, KIF22, GAD1, SPX, RPIA, MYH4, RILPL2, CPOX, PTPN3, TXNRD2, NPM3, MYH1, LOC100299783,
ANXA9, NDRG3, LOC100299732, PLPBP, ACTL8, PSMD12, KIF2B, PDIK1L, SNRPN, MKNK1, NEU3, MOB3B, KLHL6, AKAP12, RNF19B, AGBL2, GBE1, GGNBP2, NLRP7, LOC132344360, PLK1, NOVA2, SRSF12, ANKLE1, FGF14,
F1MUL1, UFC1, PHKG2, SSH3, CDCA4, DNM1, NMRK1, FGF13, NLRP13, BLNK, GYS2, LRRC75A, GAD2, MARF1, PQBP1, SPATA24, REPS1, RCAN2, PRPSAP2, CDH2, CAP1, AGBL1, ANXA2, TRIM64, ANXA5,
SH2D7, LOC517884

Genes annotated directly: is active in, IEA | located in, IEA (28):
EP300, KLHDC10, FRK, TNIP2, FBXW8, PSMB4, RASA1, IPO4, RNF2, TRIM14, CASP1, MAP3K8, LCK, AMBRA1, CASP7, KPNA4, USP25, STRN4, SMYD5, IFIH1, CNOT7, KCNQ1, RNH1, DHX16, RNF7,
AARS1, TRIM65, NEURL3

Genes annotated directly: is active in, IEA (27):
- CUL4A (cullin 4A)
- DPP8 (dipeptidyl peptidase 8)
- FBXO28 (F-box protein 28)
- FBXO41 (F-box protein 41)
- GALNT3 (polypeptide N-acetylgalactosaminyltransferase 3)
- IRS2 (insulin receptor substrate 2)
- KAT2B (lysine acetyltransferase 2B)
- KCTD10 (potassium channel tetramerization domain containing 10)
- KLHDC1 (kelch domain containing 1)
- LATS1 (large tumor suppressor kinase 1)
- LATS2 (large tumor suppressor kinase 2)
- MOB1A (MOB kinase activator 1A)
- NQO1 (NAD(P)H quinone dehydrogenase 1)
- PAK4 (p21 (RAC1) activated kinase 4)
- RC3H2 (ring finger and CCCH-type domains 2)
- SLC1A1 (solute carrier family 1 member 1)
- TAB2 (TGF-beta activated kinase 1 (MAP3K7) binding protein 2)
- TIFAB (TIFA inhibitor)
- TRAF5 (TNF receptor associated factor 5)
- TRIM8 (tripartite motif containing 8)
- UBL7 (ubiquitin like 7)
- UBR4 (ubiquitin protein ligase E3 component n-recognin 4)
- UCMA (upper zone of growth plate and cartilage matrix associated)
- ULK1 (unc-51 like autophagy activating kinase 1)
- USP38 (ubiquitin specific peptidase 38)
- USP5 (ubiquitin specific peptidase 5)
- VPS54 (VPS54 subunit of GARP complex)

Genes annotated directly: is active in, IEA | located in, ISS; IEA (10):
- ATG3 (autophagy related 3)
- FEM1A (fem-1 homolog A)
- FXR1 (FMR1 autosomal homolog 1)
- MVD (mevalonate diphosphate decarboxylase)
- PPP2CA (protein phosphatase 2 catalytic subunit alpha)
- PSMB2 (proteasome 20S subunit beta 2)
- PSMB5 (proteasome 20S subunit beta 5)
- TAX1BP1 (Tax1 binding protein 1)
- TSLIG1 (tRNA splicing ligase complex subunit 1)
- WDR48 (WD repeat domain 48)

Genes annotated directly: is active in, IBA | located in, ISS (18):
ARL1, BTG1, CDKN2B, DSTN, FBP1, GAS2L2, GNAS, KLHL20, MT1A, MTNR1A, MYO1A, NLRP3, ODC1, P55942, P55943, PITPNA, SHQ1, YWHAG

Genes annotated directly: located in, IEA | is active in, IBA (39):
NUDC, GYS1, PIH1D1, RARS1, METAP2, CELF3, RBFOX2, NARS1, IRAK1, TUBB4A, EHD1, S100A12, NECAB3, MVP, ANXA11, C16H1orf116, MOCS3, CSNK2B, TGFBRAP1, TUBB3, PRXL2A, GRB14, PDCL, SERGEF, NPM1,
MMACHC, OLA1, ARHGAP29, NDRG1, PAOX, SWAP70, PCBP4, CIAPIN1, KIF2A, NUDT10, SRR, TSSK1, CSNK1G3, TREX1

Genes annotated directly: part of, IEA (7):
FOS, FXR2, HAS3, NPHP4, PAF1, RGS16, RGS4

Genes annotated directly: located in, IEA; ISS | is active in, IBA (44):
FBXO9, GNAI1, PAFAH1B3, KIAA1191, DRG2, AGO2, CNBP, OGFOD1, MTURN, FKBP6, DHX30, DNAJC12, MAPK7, CRTC2, NMD3, ASRGL1, SNCA, INTU, FTL, MYLK, FBXL4, ANKRD37, CDK5, GMPPB, RNF34,
TH, PACSIN1, DRG1, CDIN1, CASP6, AKT1, CDC123, IMPDH2, ARRB2, RAN, PDCL3, BCDIN3D, IKBKG, CAPN3, PCMTD2, TARBP2, CFAP418, TUBG1, CRYM

Genes annotated directly: is active in, IBA; IEA (4):
- RNF39 (ring finger protein 39)
- UBA7 (ubiquitin like modifier activating enzyme 7)
- VAV1 (vav guanine nucleotide exchange factor 1)
- ZNRF1 (zinc and ring finger 1)

Genes annotated directly: is active in, IBA; IEA | located in, IEA (9):
KPNB1, TRAF2, TRIM26, OXSR1, MAPK3, ROCK2, TRIM23, PIK3CB, WWC2

Genes annotated directly: is active in, IEA | located in, IEA; ISS (4):
- GMEB1 (glucocorticoid modulatory element binding protein 1)
- PSMA1 (proteasome 20S subunit alpha 1)
- PSMA5 (proteasome 20S subunit alpha 5)
- PSMA6 (proteasome 20S subunit alpha 6)

Genes annotated directly: is active in, IBA | located in, ISS; IEA (172):
CSNK1A1, S100A1, PFDN4, PPP3CA, DHX36, ACTL7A, FTH1, TRIM21, RITA1, PPP1CA, PKP4, TRAF6, PHYHIP, HSPA5, RSRC1, SULT1A1, FANCD2OS, HINT1, ALKBH8, TRIM11, CCDC172, CA3, BYSL, YWHAZ, KANK2,
RNF126, RGS7, SFN, GLYCTK, AAMDC, FHIT, SEPHS1, PRKRA, GDPGP1, CASP4, IKBKB, MSTO1, CNEP1R1, BEX5, DUSP29, NME2, JMJD6, TES, ADAT2, TSN, CRYAB, WDR6, FASN, TRIM38, TRIM9,
CDK4, MMUT, RIMKLB, C22H3orf22, LRRC14, PCBP1, MAEA, EMP2, SHOC2, TDP2, LRRC8C, MSRA, HSPB1, PERM1, CCND2, CHUK, HSPA8, CAPRIN1, NIF3L1, MYO1C, RAF1, BIRC5, GSTCD, HSPB8, DUSP6,
CLIC1, RNF128, OSGEP, ANKRD54, PCMTD1, ELP4, TIPE1, CAPN2, MLF1, CDK5R1, CCNB1, PLS1, MTMR9, UFM1, ZCCHC4, ARRDC3, PLCB1, PKP3, UBE2L3, ABHD14B, AZI2, PARK7, TRIP6, PAK1, TIPE2,
FBXO6, USP21, UGP2, BASP1, ILK, MTPN, LOC767968, ARIH1, SPMIP9, CDK2AP2, DSTYK, PTPA, HNRNPK, NUDT3, MBTPS2, GAP43, UBE2D1, RGN, THEMIS, TIFA, IMPACT, CA1, DNM2, JUP, BAP1,
GPN2, AIFM2, IFT20, TOLLIP, NACA, MYO1D, RMDN3, NLK, STAT5A, UBE4A, ARL4D, VRK3, USP2, YWHAE, UBA1, VRK1, KCTD5, HSPA9, DCUN1D3, DNAAF11, MEDAG, FBXO32, IMPA1, CCND1, CIB1,
GNA11, YTHDF2, CAVIN3, ISYNA1, MT2A, HSPB9, GSKIP, FAM193B, MTM1, MTMR2, ZPR1, TXNRD1, STK4, UBXN6, HSPB3, ELP3, CTNNB1, ACSBG1, PRPF19, GNPDA1, ATG4B, PRDX5

Genes annotated directly: located in, ISS; IEA (505):
NR1H3, NMNAT2, MAGOH, SAMD5, SGSM3, PLA2G4A, BHLHE40, RPAP2, FAM120A, PISD, KRT28, GJA1, RPL29, GEMIN7, YBX1, TSPY, RPL26, PRKG1, GTPBP1, SPMIP6, RPL39, MRTO4, RAB4A, CBY1, IFT27,
GEMIN6, VPS26A, SEPTIN8, RAE1, NHERF1, CFAP36, TPPP3, RPS17, ADCY1, ABHD8, HNMT, SEPTIN2, PSMA7, FOXO1, CDK1, BLOC1S6, PSMC5, SAT2, NGDN, SCNN1A, HYLS1, UBE3D, CACNB3, RBPJ, SAP18,
PTHLH, PDLIM4, CDH13, TANGO2, EIF2S1, NME7, FHL3, BMI1, GTF2H5, RPS2, ETF1, CCT8, EIF1, APEH, STIP1, COPS4, DHFR, RPL18A, HSPH1, RPUSD4, EIF5A, SNX20, CYTH2, KRT27, SUMO1,
SYT1, RPL37, ACTN4, CFAP95, NXT2, EEF2KMT, FHL2, ENTR1, COMMD4, CCT6A, USP4, STX19, RPL27, BANP, GTSF1, CCT7, RAP1A, DAZAP2, CIAO1, AHCY, MUSTN1, RPS25, HOPX, RPL7A, TBC1D24,
RHOA, STRADA, SLC30A4, DCTN3, GK5, ATF4, DYNC1I2, CLU, ARL6IP5, RPL36, GFAP, EIF4G1, ITGB1BP1, SEPTIN10, PIERCE1, CFAP276, GPI, RPL23, LRRC25, C17H4orf46, MPP7, EEF2, USP15, RRAGA, ARFGAP3,
EGR1, SERPINB1, PSMG1, CABP5, VPS28, MACIR, CPQ, TIGAR, RPL27A, RPL38, NUP85, KRT17, GID8, RAB1B, POP7, ASB8, PDZD11, REXO2, DES, HAUS1, AKR1C3, RABEP2, SLC30A7, ALYREF, PSPC1,
TASL, TFF3, POLR2A, RPS3, IKZF3, PRDX3, EEF1AKMT3, ADAM10, TTC5, DRC4, USP10, CCT2, GORAB, QKI, NOD2, NR1D1, PLIN5, PABPC1, TENT2, USP13, RPS18, FABP6, NOL12, RPS16, HDGF,
PSMC4, MIF, RABEPK, RPS13, NUCB1, SND1, RPS21, HSF1, PCBD1, AFAP1L1, RPL13, NAA50, ESR1, INTS7, RPL18, ALKBH3, HMGB1, LIMD1, CBR1, PARP1, RPS7, BABAM2, CPNE6, DDX19A, RPL31,
SPMIP5, WASL, TERF2IP, RPL11, DNAI7, HPRT1, MICAL1, MMS19, DCAF12, EID3, RPS5, SVBP, RNF114, CIBAR1, SLC39A11, SACK1D, BECN1, RPL13A, RPL4, EEF1A1, RPS19, RAB30, RFX2, XRCC3, ATP6V1B2,
VIM, SRSF1, RPS29, PPIA, PSMC2, EPB41L5, RPL8, RPS23, TENT5B, LOC513055, SEPTIN14, ZNHIT3, POLD3, EXOC3, HIKESHI, KCNIP4, RPL37A, TRNAU1AP, DPH1, TRDMT1, RTCB, FBXO4, MAPT, SARS1, GPN1,
POLB, SRRT, RABAC1, LRATD1, DPPA3, RBM4, IRF6, RPL19, LRRC51, ELMO2, TMEM86B, RPL12, PDLIM1, SNAP29, CHCT1, RNF112, GDAP1, METTL21C, RPL28, RPL36A, EIF4A3, MYD88, EXOC8, KRT8, HSD17B14,
LIMD2, CAND1, HPCA, ADI1, AKIRIN2, MAP2K6, GPD1, GGPS1, DDT, PHB1, PSMA4, RPL15, MICAL2, DNAJC17, ARMC1, AFG2B, CRIP1, BRCC3, LBH, COPS9, PPID, CHIA, SRSF3, ANAPC16, RPS9,
PRDX2, KRT5, TMEM258, RPE65, BAX, MPI, TRIB2, RAB28, MXRA8, CFAP52, COMMD3, DDX1, SRY, SAXO4, METTL21A, EIF4EBP1, SIRT7, RPL6, CDC42, RASGRP4, THAP11, ACTR1B, CHP1, SHFL, SAMM50,
SPRY4, SPART, DYNC2LI1, RXRG, RPL17, LGALS1, HGS, TFDP1, MOV10, RPS20, TPT1, SBDS, CSK, PSMB3, SLU7, BUD23, LPO, ARMC8, SLC30A6, SRP54, DNAAF8, RPS10, GPX1, RANGRF, LSM12,
FLCN, PYCR2, RAPGEF2, PKN1, ECSIT, MIMS1, USP12, ANP32A, PYROXD1, DPH3, CAPG, ZNF574, SLC46A1, TKTL1, HSP90AB1, GEMIN8, RPS15A, ANKZF1, SKIC8, RPL10L, RPL30, RPL24, TIPIN, TYMS, RPL9,
PSMB6, RGS5, RGS7BP, DIS3L, RNF207, U2AF1L4, ACTMAP, EFHB, CTNNA1, GPN3, DDAH2, CABP4, PFN4, SIKE1, GET3, ABRAXAS2, COMT, PIN1, CTDNEP1, LSM1, CASC3, CREB3, HOATZ, BANF1, RIDA,
PSMA3, UBL5, RPS15, PNMA1, CSNK2A2, TCIM, TMEM8B, PTGES2, ACE, CAV1, CXXC5, BCAR3, TRIM45, BCL3, RPS26, PPIC, UBE2Q2, SMC2, MARCHF2, CSE1L, FYN, PRDX4, CRBN, MYC, BLVRB,
NUBP2, RIPOR2, ACE2, RBM44, USP20, RACK1, TRAPPC2, HMGB2, TRADD, SLC9A1, ATG101, RNF8, APP, NIT2, PHB2, KITLG, COPS3, WDR18, RPS24, MORN4, FAF2, PRDX1, FADD, NMT2, RPL35,
LGI1, RASAL3, TMEM18, YOD1, PEX19, BCL2A1, RPL32, EYA2, ARHGEF9, STK38, NR4A2, RPS28, CFAP300, NAP1L1, RPSA, ISG15, IGFBP5, SRP19, RAD51, NOP56, IRF3, RPS6, COPS6, CIAO2A, RBP1,
RPS27, CABS1, ATP6V1A, HPD, PSMA2, XBP1, STRN3, SNAI2, CIMAP1A, RAB8A, SOCS2, HAGH, THOC7, RPL35A, RPL3, SMAD1, TMUB1, MME, CRYL1, ZC3H12A, BATF, SESN2, DDX4, FBXL15, RPL10A,
DSC3, GLRB, C1QBP, RABL6, QRICH1

Genes annotated directly: located in, ISS (33):
ACTR2, ACTR3, AIF1, ANP32B, ARHGEF15, BDNF, BGLAP, CCL3, CEL, CLEC3B, CNDP2, CXADR, EIF2B2, EPHA4, ERCC2, HNRNPA2B1, HSPD1, LSM14A, MAP1LC3B, MAPRE1, MBLAC1, MCRIP1, MCRIP2, MEF2C, NAIP,
NDUFA13, SIRAL1, SMYD2, SNAP25, TFPT, TNK2, TPPP, VPS33B

Shown not to apply (1):
- PM20D2 (peptidase M20 domain containing 2): is active in, IBA

Complexes and other annotated entities (9):
- sRNA (ENSBTAG00000055179.1): located in, IEA
- sRNA (ENSBTAG00000054675.1): located in, IEA
- long non-coding RNA NONBTAT027933.1: located in, IEA
- sRNA (ENSBTAG00000052899.1): located in, IEA
- lncRNA (ENSBTAG00000051151.1): located in, IEA
- sRNA (ENSBTAG00000051017.1): located in, IEA
- sRNA (ENSBTAG00000049273.1): located in, IEA
- sRNA (ENSBTAG00000052648.1): located in, IEA
- sRNA (ENSBTAG00000049532.1): located in, IEA

Identifier: GO:0005737
Parent terms: is a cellular anatomical structure; part of intracellular anatomical structure
Child terms with annotated genes: cytoplasmic ubiquitin ligase complex (11); protein phosphatase type 1 complex (16); cytoplasmic exosome (RNase complex) (10); phagophore assembly site (33); mitochondrion (1411); vacuole (539); endoplasmic reticulum (1371); endoplasmic reticulum-Golgi intermediate compartment (73); Golgi apparatus (1033); cytosol (2600); eukaryotic translation initiation factor 2 complex (4); eukaryotic translation initiation factor 2B complex (5); eukaryotic translation initiation factor 3 complex (13); eukaryotic translation elongation factor 1 complex (3); nascent polypeptide-associated complex (3); cytoplasmic microtubule (92); neurofilament (3); cell cortex (191); acetolactate synthase complex (1); phosphorylase kinase complex (4); protein farnesyltransferase complex (2); Rab-protein geranylgeranyltransferase complex (4); phenylalanine-tRNA ligase complex (1); eukaryotic translation initiation factor 4F complex (8); sarcoplasm (58); glutamate-cysteine ligase complex (2); translation release factor complex (3); membrane coat (81); SNARE complex (36); SCAR complex (10); PAN complex (2); cytoplasmic vesicle (1495); N-terminal protein acetyltransferase complex (10); Atg12-Atg5-Atg16 complex (5); proteasome storage granule (1); methylosome (11); pICln-Sm protein complex (7); SMN-Sm protein complex (16); Scrib-APC-beta-catenin complex (1); cytoplasmic ribonucleoprotein granule (171); UFD1-NPL4 complex (2); microbody (114); RAVE complex (2); contractile muscle fiber (160); multi-eIF complex (1); tricarboxylic acid cycle heteromeric enzyme complex (11); pyruvate dehydrogenase (lipoamide) phosphatase complex (2); perinuclear region of cytoplasm (441); signal recognition particle (39); Ski complex (2); germ plasm (18); phagophore (2); histone mRNA stem-loop binding complex (1); FHF complex (5); translation initiation complex (1); cytosolic translation preinitiation complex (16); homomeric SMAD protein complex (3); WASH complex (11); phosphopantothenoylcysteine decarboxylase complex (1); apical cytoplasm (2)
